positive regulation of nucleocytoplasmic transport (GO:0046824)
Mus musculus, miEAA, GO Annotations indirect mature

microRNAs (6):
mmu-miR-149-5p mmu-miR-24-3p mmu-miR-324-3p mmu-miR-541-5p mmu-miR-7b-5p mmu-miR-9-5p
